Gene list: PMC5766142 F6
Species: Homo sapiens
Database: Enrichr library PFOCR Pathways 2023
Study: PMC5766142
Set type: genes read from a pathway figure of a published paper
Resource: https://pfocr.wikipathways.org/

Genes (18):
- MAPK11 (mitogen-activated protein kinase 11)
- OPRM1 (opioid receptor mu 1)
- RPL13 (ribosomal protein L13)
- STAG3 (STAG3 cohesin complex component)
- GRK6 (G protein-coupled receptor kinase 6)
- MYL11 (myosin light chain 11)
- LASP1 (LIM and SH3 protein 1)
- ASB4 (ankyrin repeat and SOCS box containing 4)
- RNF31 (ring finger protein 31)
- MYL10 (myosin light chain 10)
- OSBP (oxysterol binding protein)
- EPHB6 (EPH receptor B6)
- TRIO (trio Rho guanine nucleotide exchange factor)
- MC4R (melanocortin 4 receptor)
- RPL13-PS6
- NFKBIE (NFKB inhibitor epsilon)
- IL9R (interleukin 9 receptor)
- MLF2 (myeloid leukemia factor 2)
